# receptor-mediated endocytosis involved in cholesterol transport

Organism: Canis lupus familiaris
Source: Gene Ontology annotations
Aspect: biological process
Evidence codes: IEA electronic annotation

A receptor-mediated endocytosis process involved in intracellular cholesterol transport.

Genes annotated directly (1):
- LDLRAP1 (low density lipoprotein receptor adaptor protein 1): involved in, IEA

Identifier: GO:0090118
Parent terms: is a receptor-mediated endocytosis; is a intracellular transport; part of intracellular cholesterol transport
